# TG(14:1(9Z)/24:1(15Z)/18:3(9Z,12Z,15Z))

Organism: Homo sapiens
Source: Harmonizome dataset HMDB Metabolites of Enzymes
Set type: metabolite
Association: protein-metabolite associations by manual literature curation
Measurement: association by literature curation

Genes (34):
APOA1, APOA4, APOA5, APOB, APOC3, APOE, CD36, CEL, CES1, CETP, CPT1A, CPT1B, CPT2, DGAT1, DGAT2, LIPA, LIPC, LIPE, LIPF, LIPG, LPL, MGLL, MOGAT1, MOGAT2, MOGAT3,
MTTP, P4HB, PLB1, PNLIP, PNLIPRP1, PNLIPRP2, PNPLA3, PNPLA4, SLC27A1

Link: http://www.hmdb.ca/metabolites/HMDB48062
